# phosphatidylcholine flippase activity

Organism: Candida albicans SC5314
Source: Gene Ontology annotations
Aspect: molecular function
Evidence codes: IMP mutant phenotype

Catalysis of the movement of phosphatidylcholine from the exoplasmic to the cytosolic leaflet of a membrane, using energy from the hydrolysis of ATP.

Genes annotated directly (2):
- CDR3 (Cdr3p): enables, IMP PMID:11870854
- DNF2: contributes to, IMP PMID:36214556

Identifier: GO:0140345
Synonyms: phosphatidylcholine flippase activity (exoplasmic to cytosolic leaflet)
Parent terms: is a phosphatidylcholine intramembrane carrier activity; is a glycerophospholipid flippase activity
